Organism: Homo sapiens
Source: DisGeNET, all sources
Class: Neoplastic Process

Score 0.3 or more (15):
BCL2, ATP6V1B2, ATP6AP1, CREBBP, EBF1, EZH2, KDSR, IFNA2, MTHFR, MTR, MYD88, TNFAIP3, TYMS, KMT2D, RRAGC

Disease: Lymphoma, Follicular, Grade 2
UMLS: C1956132
